Organism: Candida tropicalis MYA-3404
Source: Gene Ontology annotations
Aspect: molecular function
Evidence codes: IEA electronic annotation

Genes annotated directly (1):
- HEM15: enables, IEA

GO term: protoporphyrin ferrochelatase activity
Catalysis of the reaction: heme B (protoheme) + H+ = Fe(2+) + protoporphyrin IX.
Identifier: GO:0004325
Synonyms: ferro-protoporphyrin chelatase activity; protoheme ferro-lyase (protoporphyrin-forming); protoheme ferro-lyase activity; protoheme ferrolyase activity
Parent terms: is a lyase activity
